# L-arabinose metabolic process

Organism: Mus musculus
Source: Gene Ontology annotations
Aspect: biological process
Evidence codes: IEA electronic annotation

The chemical reactions and pathways involving L-arabinose, the D-enantiomer of arabino-pentose. L-arabinose occurs free, e.g. in the heartwood of many conifers, and in the combined state, in both furanose and pyranose forms, as a constituent of various plant hemicelluloses, bacterial polysaccharides etc.

Genes annotated directly (2):
- Otogl (otogelin-like): involved in, IEA
- Otog (otogelin): involved in, IEA

Identifier: GO:0046373
Synonyms: L-arabinose metabolism
Parent terms: is a arabinose metabolic process
